ASS234
Homo sapiens, Probes & Drugs

Targets (9):
- BACE1 (beta-secretase 1): biochemical pActivity 6.34
- MAOA (monoamine oxidase A): biochemical pActivity 8.38; cellular pActivity 7.48
- TMEM97 (transmembrane protein 97): biochemical pActivity 7.3
- MAOB (monoamine oxidase B): biochemical pActivity 6.92; cellular pActivity 5.92
- HRH3 (histamine receptor H3): biochemical pActivity 7.08; cellular pActivity 7.08
- BCHE (butyrylcholinesterase): biochemical pActivity 6.34
- ACHE (acetylcholinesterase (Yt blood group)): biochemical pActivity 6.09; cellular pActivity 6.09
- SIGMAR1 (sigma receptor chaperone 1): cellular pActivity 8.55
- SLC18A3 (solute carrier family 18 member A3): cellular pActivity 8.59
